Aspergillus sojae: curated Gene Ontology annotations
Source: UniProt-GOA
Evidence codes: IDA direct assay

aminopeptidase activity (molecular function, GO:0004177)
- lap1 (Leucine aminopeptidase 1): enables, IDA PMID:12031491
